ZNF343 (zinc finger protein 343)
Homo sapiens, ChEA3, Enrichr query co-occurrence library

Content: the 300 genes that most often appear with the factor in gene lists submitted for enrichment analysis

Co-occurring genes (299):
EGR1, HHAT, CHD6, NCOA3, BHLHE40, CTDSP2, SERPINB8, FGFR1, ARID5B, POLR1B, LCOR, ZMYND8, MELTF, JADE2, ABCB1, CELSR1, DPYSL2, MLF2, PDPK1, POLR1G, AHNAK, AURKB, LRIG1, ZFHX3, GNPDA1,
ABCG2, DDIT4, TNS3, HOOK2, PKN1, PHF19, PXDN, TPM1, JAG1, SMAD3, PRDM1, PDXK, PRKCSH, DHX8, ARRDC3, TCF7L2, HOOK1, PLPP6, SGK3, PTPRJ, BCL2L11, PIGU, NFIX, ITM2C, CDKN1A,
EFNA2, NFIC, HDAC9, MYC, RNASE12, PITRM1, PLXNA2, EPRS1, GPT2, TRAPPC9, PDE4DIP, OSBPL6, SEMA4B, TOX2, TRAF3, CHD9, PHACTR1, KHSRP, RUNX1, FKBP5, ZEB1, ECE1, PREX1, SCMH1, HSPB1,
THOC5, TFAP4, ZNF234, GADD45B, FOSL2, RUNX2, ATP8B2, ID3, FAT1, SORL1, LGALS12, RAP1GAP2, FOS, TGFBR3, EGFR, PRKCH, PDE4D, KLF6, DUSP12, MRTFA, OXR1, SNAI2, FANCA, FRMD4A, BCAR3,
BACH2, KCTD15, ANK3, ZNF132, ASXL1, PRNP, SEMA3C, CADPS2, B3GNT2, SRCAP, APP, MTA3, LGALSL, NOL4L, ZNF37A, GBP2, FZD9, PCDHB16, SH3PXD2A, ABLIM1, ZNF268, ZNF83, E2F2, PLPPR3, MECOM,
POGZ, MACF1, PPFIBP1, NEURL1, PRKG1, ABCA1, CORO2A, PKM, NOG, CD83, PRKCE, DOCK10, LARGE1, TTC3, GATD3, KANK1, ZNF521, DHX15, BTG2, RALGAPA2, MBNL1, TYW3, LPAR1, MOCOS, FOXP1,
HSPA8, TSC22D3, C1D, FLCN, SMIM29, TNIP1, CHEK2, MXD1, IRS2, ZBTB38, ZNF550, PPP1R15A, MACROD2, CDC25B, PYGB, MLKL, DYRK2, RNF144A, PCDH9, ZHX2, TSHZ1, PITPNC1, GDF15, SERPINE2, FLNB,
HIP1, CCND1, ZFP62, NBAS, CYB5A, ZFP64, TXNIP, SLC2A3, SMG1, DLEC1, NT5DC1, ST6GAL1, MX1, ZNF395, CARD8, COLEC11, CFLAR, PLCB4, ACTB, CNKSR3, DET1, SLC1A5, LDHA, SMPD3, NR2F6,
POPDC1, DDIT3, VCAN, TM7SF2, AHNAK2, SPRED2, HSPG2, FRYL, MET, NAV2, NR2F2, ETS1, ABR, ATP2B4, SMYD2, FJX1, TNIK, FBXO46, ERI2, KAT6A, FZD2, DSP, MYH9, ITPR3, ZNF608,
STIP1, KIFC3, PTPRS, AFF3, TFPI, PTGS1, SETDB1, GPATCH4, MEGF9, MLLT3, CDK6, APOLD1, PCDHGA5, ADAM12, IRF2, ZFP36L1, RARG, PLCL2, ZNF12, ZNF248, SP100, PHC2, ACSL1, TACC1, BCOR,
ERBB2, NRCAM, ZSWIM6, NR1D2, PLEC, AMIGO2, FEM1C, KLF9, ZNF516, ZNF419, ATXN2, NFATC1, ETV5, RAPGEF1, ZEB2, NFIA, AKAP13, RIPOR1, TCF12, MAMLD1, RNASEH2B, BCL6, PARP14, TWNK, ZNF367,
ZNF7, ACBD4, DNPEP, ATP9A, LEF1, ZBTB40, COQ3, GSDME, PLEKHG1, SLC19A1, RHOB, RNF138, CXCL8, SLC35F6, BTN3A2, SYNE2, DDR2, DST, SLC7A11, MRPS12, NEDD4, SPHK1, DNMT3A, KLF11
